GO term: regulation of fibrinolysis
Species: Danio rerio
Database: Gene Ontology annotations
Description: Any process that modulates the frequency, rate or extent of fibrinolysis, an ongoing process that solubilizes fibrin, resulting in the removal of small blood clots.
Identifier: GO:0051917
Parent terms: is a regulation of blood coagulation
Regulates: regulates fibrinolysis
Aspect: biological process
Evidence codes: IMP mutant phenotype

Genes annotated directly (1):
- runx1 (RUNX family transcription factor 1): acts upstream of or within, IMP PMID:32341028
